Pathway: Organic cation transport
Species: Rattus norvegicus
Database: Reactome, Enrichment Map gene sets
Identifier: 10185695
Note: members projected from human orthologs

Genes (9):
Slc22a4, Slc22a5, Slc22a1, Slc22a18, Slc22a15, Slc22a16, Slc22a2, Slc22a3, Runx1
